Organism: Bos taurus
Source: Gene Ontology annotations
Aspect: biological process
Evidence codes: IBA biological aspect of ancestor; IEA electronic annotation

Genes annotated directly (2):
- GDF15 (growth differentiation factor 15): involved in, IBA; IEA
- GFRAL (GDNF family receptor alpha like): involved in, IEA

GO term: GDF15-GFRAL signaling pathway
The series of molecular signals initiated by GDF15 binding to GFRAL coreceptor, triggering RET autophosphorylation and activation, in response to stress.
Identifier: GO:0160144
Parent terms: is a cellular response to stress; is a glial cell-derived neurotrophic factor receptor signaling pathway
